GO term: acetylalkylglycerol acetylhydrolase activity
Species: Xenopus laevis
Database: Gene Ontology annotations
Description: Catalysis of the reaction: 2-acetyl-1-alkyl-sn-glycerol + H2O = 1-alkyl-sn-glycerol + acetate + H+.
Identifier: GO:0047378
Parent terms: is a carboxylic ester hydrolase activity
Aspect: molecular function
Evidence codes: IEA electronic annotation

Genes annotated directly (2):
- nceh1.L (neutral cholesterol ester hydrolase 1 L homeolog): enables, IEA
- nceh1.S (neutral cholesterol ester hydrolase 1 S homeolog): enables, IEA
